HIVEP1 (HIVEP zinc finger 1)
Homo sapiens, ChEA3 tissue library, circulatory

Content: genes co-expressed with the factor in samples of this tissue

Co-expressed genes (300):
OTUD4 KMT2A WDFY3 TET3 PDS5A RC3H2 ZCCHC2 DLC1 TJP1 SEC24B EP300 ARFGEF1 SUPT20H SAMD4A CBL CDK13 NSD1 ANKRD17 MED13L PRR14L RAPGEF2 MERTK GARRE1 UBR4 TRRAP
RAB11FIP1P1 IQGAP1 NCBP3 AFF4 LATS1 ZNF532 PRDM10 EIF2AK2 AGO4 CAMSAP2 MED13 FILIP1L TASOR2 PUM1 WRN DDI2 UBR5 PKN2 ATE1 PBRM1 WASHC4 DNAJC13 RNF213 AHNAK RPL6P12
APBB2 RNF111 NUP153 ATG2B N4BP1 DCAF10 ANKLE2 SCAF8 GAB2 HECTD4 MARF1 DDX60L UVRAG USP25 INO80 TOGARAM1 ZNF507 HUWE1 NFXL1 ARHGAP29 ABCB11 PRRC2C APC HEATR5B PAWR
DIP2B KLF7 TNRC6A AFF3 TLK2 CLASP1 AHCTF1 ZC3H14 NAV2 ARHGAP21 LRCH1 FNDC3B RAB3GAP2 CRYZP1 ZXDB RIF1 PGAM1P5 PALM2AKAP2 MACF1 KMT2D GPR75 MYCBP2 NEB CLCN6 TNKS
GOSR1 RGPD6 ZNF236 DTX3L GPATCH8 WAC POGZ CEP112 MX2 DDX60 NCOR1 SYNRG SLC7A2 ZSCAN29 RSF1 DDX3X UTRN MBNL1 RBM33 DIAPH2 ZFYVE26 SETD5 NRIP1 RBBP6 DICER1
CRTC3 ITSN2 ASXL2 XRN1 REST ZNF800 MAPK1 POU5F1P4 SF3B1 B3GNT5 SPEN ZZEF1 OSBPL10 CELF1 AC004893.10 PPFIBP1 USP24 AQR LRRC8C RB1 CLEC9A TTBK2 NUP98 RP13-210D15.8 RP11-848G14.2
MTMR7 TRPM1 AVL9 TCF12 PCM1 ATXN1L NCKAP1 BLTP1 SAMHD1 SLF2 MAP1B SAMD9 KAT6A CHD7 NR3C2 XPO4 FAM91A1 ZNF621 CREBBP SETX TRIM44 PLSCR1 RIGI RAPGEF6 NSD3
ZMYM4 PARP14 ZKSCAN8 FBXO28 UBXN7 MLLT10 TRIP12 LHX4 RP11-476C8.2 ATXN7 HECTD2 ERN1 KLF6 SEPSECS HERC6 SEC24A TAOK1 CHD2 USP34 UHRF2 SPG11 CHD9 SASH1 ARFGEF3 IPMK
PHACTR2 OR7E26P OAS2 KDM6A LCOR DIS3 EPSTI1 UBR1 NR2C2 IFIH1 HERC1 ERAP1 ATAD2B RPS6KA3 ARFGEF2 PARP9 COG3 BDP1 CD274 TDRD7 FOXJ3 XAF1 PDCD6IP SP110 AKT3
ZMYM5 KLF12 HSF5 UBR2 PSME4 ZDHHC21 EXOC1 ZNF318 PEAK1 DCLRE1CP1 ICE1 HSD3B1 CEP95 ZNF438 ZBTB21 CENPC YEATS2 RNF169 TAS2R7 BIRC6 CPLANE1 PARP6 CHD1 TRAPPC10 MAPK8
ZNF24 CDC42BPA MYO5A RSAD2 SMC6 ZC3H7A ACR DOCK9 TDG ANO6 PRDM2 MYOF CFAP54 SH3GLB1 ERCC6L2 TCAF2 KDM3A TANC1 PARD3B TSPO2 MSANTD2 PCF11 SLK POGK DENND4A
VPS13A ZNF654 IFIT1 ITSN1 NPHP3 RP11-1277A3.2 HERC5 CEBPG TRIM33 ATXN2 KIAA0753 AFDN PPP2R3A PLEKHA1 RP4-641G12.3 MORC3 YPEL2 OAS3 ANKRD50 MX1 DDHD2 LTO1 ARHGEF28 ATP2B3 GUF1
